Organism: Homo sapiens
Source: Probes & Drugs

Targets (4):
- HTR1B (5-hydroxytryptamine receptor 1B): biochemical pActivity 6.92
- HTR2A (5-hydroxytryptamine receptor 2A): biochemical pActivity 5.5
- HTR2B (5-hydroxytryptamine receptor 2B): biochemical pActivity 5.5
- HTR2C (5-hydroxytryptamine receptor 2C): biochemical pActivity 5.5

Compound: PD132455
